# trans-2-decenoyl-acyl-carrier-protein isomerase activity

Organism: Pseudomonas aeruginosa PAO1
Source: Gene Ontology annotations
Aspect: molecular function
Evidence codes: IEA electronic annotation

Catalysis of the reaction: trans-dec-2-enoyl-[acyl-carrier protein] = cis-dec-3-enoyl-[acyl-carrier protein].

Genes annotated directly (1):
- fabA (3-hydroxydecanoyl-ACP dehydratase): enables, IEA

Identifier: GO:0034017
Synonyms: trans-2, cis-3 decenoyl-[acyl-carrier-protein] isomerase activity; trans-2, cis-3 decenoyl-ACP isomerase activity
Parent terms: is a intramolecular oxidoreductase activity, transposing C=C bonds
